# Leptomycin B

Organism: Homo sapiens
Source: DSigDB
Evidence: ChEMBL activity

Targets (1):
- XPO1 (exportin 1)
